RPS18
Homo sapiens, Enrichr library huMAP

Set type: proteins that physically interact with the named protein or belong to its complex
Resource: http://proteincomplexes.org/

Genes (102):
RPL3L, RPS15A, RPS3, RPS19, RPL22, RACK1, RPL15, RPL23, YBX1, RPS7, RPL7, RPL23A, IGF2BP1, RPL10A, EEF2, RPL39, RIOX2, RPL9, MPG, RPL36AL, RPL35A, RPS4X, RPS29, SLC25A6, FAU,
DDX47, NSUN2, TUFM, RPL34, RPS12, RPS13, NAT10, RPS26, RPL14, RPL27A, SND1, RRP15, RPS25, RPS3A, HSP90AB1, RPS23, TRMT112, RPS11, H1-5, EEF1A1, RPS15, RPL7A, EBNA1BP2, TSR1, RPL13,
NOL6, HNRNPU, ZNF622, RPL21, RPL12, ATP5F1C, RPL8, EIF3B, RRBP1, RPL26, RPL24, RPL11, SSB, RPS21, NAP1L4, RPL10, RPS8, RPL31, NAP1L1, ATP5F1A, RPSA, RPL37, RPL37A, G3BP1, RPL27,
RPL4, BTF3, RPL6, RPLP2, NOLC1, MTHFD1, NPM1, RPS20, RPS5, RPL36, EIF2S1, MYH7B, SLC25A5, RPLP0, RPS27A, RPL35, RPS14, SRP14, RPL18A, RPS9, RPS17, EEF1G, RPL30, RPS27, RPL3,
RPL26L1, RPL18
